microRNA set: ST2
Species: Homo sapiens
Database: miEAA, miRTarBase mature

microRNAs (1):
hsa-miR-29a-5p
